Disease: developmental disorder of mental health
Species: Homo sapiens
Database: Alliance of Genome Resources disease annotations
Description: A disease of mental health that occur during a child's developmental period between birth and age 18 resulting in retarding of the child's psychological or physical development.
Identifier: DOID:0060037
Parent terms: is a disease of mental health
Child terms with annotated genes: specific developmental disorder (1118); pervasive developmental disorder (315)
Further genes annotated only to more specific terms: 1258
Evidence codes: IAGP association of genotype and phenotype; IEA electronic annotation

Associated genes (44):
- ASH1L (ASH1 like histone lysine methyltransferase): implicated via orthology, IEA based on ash1 (Dme)
- DAB2IP (DAB2 interacting protein): implicated via orthology, IEA based on raskol (Dme)
- DLG1 (discs large MAGUK scaffold protein 1): implicated via orthology, IEA based on dlg1 (Dme)
- DLG2 (discs large MAGUK scaffold protein 2): implicated via orthology, IEA based on dlg1 (Dme)
- DLG3 (discs large MAGUK scaffold protein 3): implicated via orthology, IEA based on dlg1 (Dme)
- DLG4 (discs large MAGUK scaffold protein 4): implicated via orthology, IEA based on dlg1 (Dme)
- EP400 (E1A binding protein p400): implicated via orthology, IEA based on dom (Dme)
- EXOSC4 (exosome component 4): implicated via orthology, IEA based on SKI6 (Sce)
- GABRB1 (gamma-aminobutyric acid type A receptor subunit beta1): implicated via orthology, IEA based on Lcch3 (Dme)
- GABRB2 (gamma-aminobutyric acid type A receptor subunit beta2): implicated via orthology, IEA based on Lcch3 (Dme)
- GABRB3 (gamma-aminobutyric acid type A receptor subunit beta3): implicated via orthology, IEA based on Lcch3 (Dme)
- GABRQ (gamma-aminobutyric acid type A receptor subunit theta): implicated via orthology, IEA based on Lcch3 (Dme)
- GABRR1 (gamma-aminobutyric acid type A receptor subunit rho1): implicated via orthology, IEA based on Lcch3 (Dme)
- GIGYF1 (GRB10 interacting GYF protein 1): implicated via orthology, IEA based on Gyf (Dme)
- GIGYF2 (GRB10 interacting GYF protein 2): implicated via orthology, IEA based on Gyf (Dme)
- GRIN2A (glutamate ionotropic receptor NMDA type subunit 2A): implicated via orthology, IEA based on Nmdar2 (Dme)
- GRIN2B (glutamate ionotropic receptor NMDA type subunit 2B): implicated via orthology, IEA based on Nmdar2 (Dme)
- GRIN2C (glutamate ionotropic receptor NMDA type subunit 2C): implicated via orthology, IEA based on Nmdar2 (Dme)
- GRIN2D (glutamate ionotropic receptor NMDA type subunit 2D): implicated via orthology, IEA based on Nmdar2 (Dme)
- NAA15 (N-alpha-acetyltransferase 15, NatA auxiliary subunit): implicated via orthology, IEA based on Naa15-16 (Dme)
- NAA16 (N-alpha-acetyltransferase 16, NatA auxiliary subunit): implicated via orthology, IEA based on Naa15-16 (Dme)
- NCKAP1 (NCK associated protein 1): implicated via orthology, IEA based on Hem (Dme)
- NCKAP1L (NCK associated protein 1 like): implicated via orthology, IEA based on Hem (Dme)
- NCOR2 (nuclear receptor corepressor 2): implicated via orthology, IEA based on Smr (Dme)
- NDUFS7 (NADH:ubiquinone oxidoreductase core subunit S7): implicated, IAGP PMID:35642741
- PARD3 (par-3 family cell polarity regulator): implicated via orthology, IEA based on baz (Dme)
- PARD3B (par-3 family cell polarity regulator beta): implicated via orthology, IEA based on baz (Dme)
- PLXNB1 (plexin B1): implicated via orthology, IEA based on PlexB (Dme)
- PLXNB2 (plexin B2): implicated via orthology, IEA based on PlexB (Dme)
- PLXNB3 (plexin B3): implicated via orthology, IEA based on PlexB (Dme)
- PLXND1 (plexin D1): implicated via orthology, IEA based on PlexB (Dme)
- RASAL2 (RAS protein activator like 2): implicated via orthology, IEA based on raskol (Dme)
- RASAL3 (RAS protein activator like 3): implicated via orthology, IEA based on raskol (Dme)
- RING1 (ring finger protein 1): implicated via orthology, IEA based on spat-3 (Cel)
- RNF2 (ring finger protein 2): implicated via orthology, IEA based on spat-3 (Cel)
- RUNX3 (RUNX family transcription factor 3): implicated, IAGP PMID:35642741
- SIN3A (SIN3 transcription regulator family member A): implicated via orthology, IEA based on Sin3A (Dme)
- SIN3B (SIN3 transcription regulator family member B): implicated via orthology, IEA based on Sin3A (Dme)
- SRCAP (Snf2 related CREBBP activator protein): implicated via orthology, IEA based on dom (Dme)
- SYNGAP1 (synaptic Ras GTPase activating protein 1): implicated via orthology, IEA based on raskol (Dme)
- TACR1 (tachykinin receptor 1): implicated, IAGP PMID:35642741
- TCF12 (transcription factor 12): implicated via orthology, IEA based on da (Dme)
- TCF3 (transcription factor 3): implicated via orthology, IEA based on da (Dme)
- TCF4 (transcription factor 4): implicated via orthology, IEA based on da (Dme)
